# protein targeting to membrane

Organism: Saccharomyces cerevisiae S288C
Source: Gene Ontology annotations
Aspect: biological process
Evidence codes: IBA biological aspect of ancestor; IDA direct assay; IEA electronic annotation; IGI genetic interaction; IMP mutant phenotype; IPI physical interaction

The process of directing proteins towards a membrane, usually using signals contained within the protein.

Genes annotated directly (20):
- AKR1 (palmitoyltransferase AKR1): involved in, IMP (has input LCB4) PMID:16227572
- AST1 (Ast1p): involved in, IGI with PMA1 PMID:7822420; IEA
- AST2 (Ast2p): involved in, IGI with PMA1 PMID:7822420; IEA
- ATG3 (Atg3p): involved in, IMP PMID:11149920
- ATG4 (cysteine protease ATG4): involved in, IMP PMID:11149920
- BET2 (Rab geranylgeranyltransferase BET2): involved in, IMP PMID:1903184; IBA
- BET4 (Rab geranylgeranyltransferase BET4): involved in, IMP PMID:8232541
- CRD1 (cardiolipin synthase): involved in, IMP (has input UPS1) PMID:26235513
- ECM9 (Ecm9p): involved in, IMP (part of autophagy) PMID:40049413; IMP (part of fungal-type cell wall organization) PMID:40049413
- ERF2 (palmitoyltransferase ERF2): involved in, IMP PMID:10490616; IBA
- HOI1 (lipid homeostasis maintenance protein HOI1): involved in, IDA PMID:41746219; IMP PMID:41746219
- HRI1 (Hri1p): involved in, IPI with SEC72 PMID:12518317
- KAP95 (karyopherin beta): involved in, IMP PMID:16929305
- MRS6 (GTPase-activating protein MRS6): involved in, IMP PMID:8183917; IBA
- SHR5 (Shr5p): involved in, IMP PMID:7532279; IBA
- SRN2 (ESCRT-I subunit protein SRN2): involved in, IMP PMID:11511343; IBA
- SRP1 (karyopherin alpha): involved in, IMP PMID:16929305
- STP22 (ubiquitin-binding ESCRT-I subunit protein STP22): involved in, IMP PMID:11511343
- VPS28 (ESCRT-I subunit protein VPS28): involved in, IMP PMID:11511343
- WSC4 (Wsc4p): involved in, IMP PMID:10196219

Genes annotated directly: involved in, IBA (5):
- SWF1 (palmitoyltransferase SWF1)
- PFA4 (palmitoyltransferase PFA4)
- EGD2 (Egd2p)
- PFA3 (palmitoyltransferase PFA3)
- PFA5 (palmitoyltransferase PFA5)

Further genes annotated to more specific terms (42):
SBH2, KAR2, SRP68, BTT1, SEC63, ICE2, SGT2, SRP14, MDY2, GET4, SRP101, CCZ1, SRP54, SSA3, SRP72, SIL1, EGD1, SCR1, SSS1, SRP21, SSH1, YBR137W, SBH1, MON1, SEC61,
SSA2, HFL1, MMS2, GET3, SSA1, SEC62, FRT1, STE24, SRP102, HSP104, SEC65, UBC13, SEC72, LHS1, SSA4, FRT2, SEC66

Identifier: GO:0006612
Synonyms: protein membrane targeting; protein-membrane targeting
Parent terms: is a protein targeting; is a establishment of protein localization to membrane
Child terms with annotated genes: cotranslational protein targeting to membrane (24); post-translational protein targeting to endoplasmic reticulum membrane (21); protein targeting to vacuolar membrane (5)
